Glucose Metabolism Disorders
Homo sapiens, DisGeNET, all sources

UMLS: C1257958
Class: Disease or Syndrome

Score 0.3 or more (1):
- NR3C1 (nuclear receptor subfamily 3 group C member 1)

Score below 0.1, mostly text-mined (31):
GCK, APP, BMAL1, CFTR, CNR1, DHCR24, DUSP1, ACSL1, G6PC1, GABPA, GCG, HK1, NR4A1, IGF1, IRS1, NFE2L2, POMC, PPARA, PPARG, MAPK8, SLC2A2, STAT3, HNF1A, TRG-GCC3-1, UCP2,
CLOCK, NR1H4, POSTN, TAS1R3, GPBAR1, MIR200A
